Disease: autosomal recessive limb-girdle muscular dystrophy type 2W
Species: Drosophila melanogaster
Database: Alliance of Genome Resources disease annotations
Description: An autosomal recessive limb-girdle muscular dystrophy that has material basis in compound heterozygous mutation in the LIM zinc finger domain containing 2 gene (LIMS2) on chromosome 2q14.
Identifier: DOID:0110288
Synonyms: autosomal recessive muscular dystrophy with cardiomyopathy and triangular tongue; LGMD2W; limb-girdle muscular dystrophy, type 2W
Parent terms: is a autosomal recessive limb-girdle muscular dystrophy
Evidence codes: IEA electronic annotation

Associated genes (1):
- stck (steamer duck): implicated via orthology, IEA based on LIMS2 (Hsa)
